Organism: Sus scrofa
Source: Gene Ontology annotations
Aspect: cellular component
Evidence codes: IEA electronic annotation; ISS sequence or structural similarity

Genes annotated directly (5):
- C3 (complement C3): is active in, ISS
- CFB (complement factor B): is active in, ISS; IEA
- FCN1 (ficolin (collagen/fibrinogen domain containing) 1): is active in, ISS
- FCN2 (ficolin 2): is active in, IEA; ISS
- MBL2 (mannose binding lectin 2): is active in, IEA; ISS

Genes annotated directly: is active in, IEA (6):
- GBP1 (guanylate binding protein 1)
- C2 (complement C2)
- C1S (complement C1s)
- MASP1 (MBL associated serine protease 1)
- C1QA (complement C1q A chain)
- C1QC (complement C1q C chain)

GO term: symbiont cell surface
The cell surface of a secondary, endosymbiont organism with which the first organism is interacting. The symbiont is defined as the smaller of the organisms involved in a symbiotic interaction.
Identifier: GO:0106139
Synonyms: endosymbiont cell surface
Parent terms: is a other organism part
